GO term: monocarboxylic acid transport
Species: Bos taurus
Database: Gene Ontology annotations
Description: The directed movement of monocarboxylic acids into, out of or within a cell, or between cells, by means of some agent such as a transporter or pore.
Identifier: GO:0015718
Parent terms: is a carboxylic acid transport
Child terms with annotated genes: pyruvate transport (5); phosphoenolpyruvate transport (1); bile acid and bile salt transport (12); lactate transport (4); uronic acid transmembrane transport (1); biotin transport (3); creatine transmembrane transport (3); pantothenate transmembrane transport (1); fatty acid transport (69); bile acid secretion (3); aldonate transmembrane transport (1)
Aspect: biological process
Evidence codes: IEA electronic annotation; ISS sequence or structural similarity

Genes annotated directly (1):
- SLC5A12 (solute carrier family 5 member 12): involved in, ISS

Genes annotated directly: involved in, IEA (11):
SLC16A6, SLC16A13, SLC6A13, SLC16A5, SLC16A1, SLC16A3, LOC509911, SLC16A7, SLC6A12, SLC6A11, SLC16A8

Further genes annotated to more specific terms (92):
- SLC27A1 (solute carrier family 27 member 1)
- LOC615045 (phospholipase A2, membrane associated)
- ATP8B1 (ATPase phospholipid transporting 8B1)
- SLC22A11 (solute carrier family 22 member 11)
- OC90 (otoconin 90)
- SLC22A6 (solute carrier family 22 member 6)
- SLCO2A1 (solute carrier organic anion transporter family member 2A1)
- FABP3 (fatty acid binding protein 3)
- CD36 (CD36 molecule (CD36 blood group))
- FABP6 (fatty acid binding protein 6)
- PLA2G2E (phospholipase A2 group IIE)
- SLCO4A1 (solute carrier organic anion transporter family member 4A1)
- SLC51A (solute carrier family 51 member A)
- RBP5 (retinol binding protein 5)
- LOC112443425 (group IID secretory phospholipase A2-like)
- PPARD (peroxisome proliferator activated receptor delta)
- SLC16A12 (solute carrier family 16 member 12)
- RBP1 (retinol binding protein 1)
- SLC26A7 (solute carrier family 26 member 7)
- LOC507201 (phospholipase A2, group IIA (platelets, synovial fluid))
- LOC132345588 (fatty acid-binding protein, heart-like)
- SLC22A9 (solute carrier family 22 (organic anion transporter), member 9)
- SLC43A3 (solute carrier family 43 member 3)
- MFSD2A (MFSD2 lysolipid transporter A, lysophospholipid)
- UCP2 (uncoupling protein 2)
- ACE (angiotensin I converting enzyme)
- CPT2 (carnitine palmitoyltransferase 2)
- NOS2 (nitric oxide synthase 2)
- LOC518526 (CD36 molecule (thrombospondin receptor))
- SLC27A3 (solute carrier family 27 member 3)
- CRABP1 (cellular retinoic acid binding protein 1)
- MPC1 (mitochondrial pyruvate carrier 1)
- CASP6 (caspase 6)
- PLA2G1B (phospholipase A2 group IB)
- SLC17A5 (solute carrier family 17 member 5)
- ABCC11 (ATP binding cassette subfamily C member 11)
- SLC51B (SLC51 subunit beta)
- APOE (apolipoprotein E)
- SLC2A1 (solute carrier family 2 member 1)
- SLC22A1 (solute carrier family 22 member 1)
- SLC22A8 (solute carrier family 22 member 8)
- ABCC2 (ATP binding cassette subfamily C member 2)
- NHERF1 (NHERF family PDZ scaffold protein 1)
- PLA2G2F (phospholipase A2 group IIF)
- FABP12 (fatty acid binding protein 12)
- FABP4 (fatty acid binding protein 4, adipocyte)
- PLA2G2D4 (calcium-dependent phospholipase A2 PLA2G2D4)
- DRD3 (dopamine receptor D3)
- LYN (LYN proto-oncogene, Src family tyrosine kinase)
- DRD4 (dopamine receptor D4)
- SLC10A6 (solute carrier family 10 member 6)
- PLA2G2D3 (calcium-dependent phospholipase A2 PLA2G2D3)
- SLC27A2 (solute carrier family 27 member 2)
- FABP7 (fatty acid binding protein 7)
- ABCG2 (ATP binding cassette subfamily G member 2)
- SLCO3A1 (solute carrier organic anion transporter family member 3A1)
- ABCB11 (ATP binding cassette subfamily B member 11)
- SLC16A9 (solute carrier family 16 member 9)
- SLCO1C1 (solute carrier organic anion transporter family member 1C1)
- CPT1B (carnitine palmitoyltransferase 1B)
- ABCD1 (ATP binding cassette subfamily D member 1)
- LOC101906939 (retinol-binding protein 1)
- FABP9 (fatty acid binding protein 9)
- SLC6A8 (solute carrier family 6 member 8)
- PLA2G3 (phospholipase A2 group III)
- PROCA1 (protein interacting with cyclin A1)
- SLC22A2 (solute carrier family 22 member 2)
- SPX (spexin hormone)
- SLC25A35 (solute carrier family 25 member 35)
- SLC10A2 (solute carrier family 10 member 2)
- PMP2 (peripheral myelin protein 2)
- LOC613966 (group 10 secretory phospholipase A2)
- PLA2G12B (phospholipase A2 group XIIB)
- ABCD4 (ATP binding cassette subfamily D member 4)
- FABP2 (fatty acid binding protein 2)
- RPS6KB1 (ribosomal protein S6 kinase B1)
- MPC1L (mitochondrial pyruvate carrier 1 like)
- ABCD2 (ATP binding cassette subfamily D member 2)
- FABP5 (fatty acid binding protein 5)
- FABP1 (fatty acid binding protein 1)
- PLA2G2C (phospholipase A2 group IIC)
- PLA2G5 (phospholipase A2 group V)
- SLC5A6 (solute carrier family 5 member 6)
- ABCD3 (ATP binding cassette subfamily D member 3)
- MPC2 (mitochondrial pyruvate carrier 2)
- LOC540841 (solute carrier family 10 (sodium/bile acid cotransporter), member 6)
- LOC521383 (phospholipase A2, group IIA (platelets, synovial fluid))
- CRABP2 (cellular retinoic acid binding protein 2)
- SLC22A7 (solute carrier family 22 member 7)
- SLC10A3 (solute carrier family 10 member 3)
- DRD2 (dopamine receptor D2)
- LEP (leptin)
